GO term: negative regulation of intrinsic apoptotic signaling pathway
Species: Gallus gallus
Database: Gene Ontology annotations
Description: Any process that stops, prevents or reduces the frequency, rate or extent of intrinsic apoptotic signaling pathway.
Identifier: GO:2001243
Synonyms: negative regulation of intrinsic apoptotic pathway; negative regulation of intrinsic apoptotic signalling pathway; negative regulation of mitochondrial-mediated apoptotic pathway
Parent terms: is a negative regulation of intracellular signal transduction; is a negative regulation of apoptotic signaling pathway; is a regulation of intrinsic apoptotic signaling pathway
Regulates: negatively regulates intrinsic apoptotic signaling pathway
Child terms with annotated genes: negative regulation of oxidative stress-induced intrinsic apoptotic signaling pathway (16); negative regulation of intrinsic apoptotic signaling pathway in response to osmotic stress (1); negative regulation of intrinsic apoptotic signaling pathway in response to DNA damage (12); negative regulation of endoplasmic reticulum stress-induced intrinsic apoptotic signaling pathway (11); negative regulation of intrinsic apoptotic signaling pathway by p53 class mediator (10); negative regulation of hypoxia-induced intrinsic apoptotic signaling pathway (2); negative regulation of nitrosative stress-induced intrinsic apoptotic signaling pathway (2)
Aspect: biological process
Evidence codes: IBA biological aspect of ancestor; IEA electronic annotation

Genes annotated directly (3):
- G2E3 (G2/M-phase specific E3 ubiquitin protein ligase): involved in, IBA
- SRC (SRC proto-oncogene, non-receptor tyrosine kinase): involved in, IBA; IEA
- URI1 (URI1 prefoldin like chaperone): involved in, IBA; IEA

Genes annotated directly: involved in, IEA (11):
- A0A8V1A7Z6
- BCL2 (BCL2 apoptosis regulator)
- BCL2L1 (BCL2 like 1)
- HERPUD1 (homocysteine inducible ER protein with ubiquitin like domain 1)
- HYOU1 (hypoxia up-regulated 1)
- MMP9 (matrix metallopeptidase 9)
- NOC2L (NOC2 like nucleolar associated transcriptional repressor)
- OPA1 (OPA1, mitochondrial dynamin like GTPase)
- PARL (presenilin associated rhomboid like)
- PINK1 (PTEN induced putative kinase 1)
- PPIF (peptidylprolyl isomerase F)

Further genes annotated to more specific terms (34):
ACKR3, ATAD5, ATF4, BAG5, CD74, CLU, CREB3L4, CTNNB1, DDIAS, DNAJA1, FZD1, HIF1A, HSPB1, IL10, KDM1A, LOC107050103, LRRK2, MDM2, MIF, NFE2L2, NME5, NONO, PARK2, PARK7, PPEF1,
PTPN1, RACK1, SIRT1, SOD2, TRIAP1, TRIM32, WFS1, YBX3, ZNF385A
